Organism: Homo sapiens
Source: miEAA, miRTarBase mature

microRNAs (45):
- hsa-miR-7113-3p
- hsa-miR-4667-3p
- hsa-miR-205-5p
- hsa-miR-6873-3p
- hsa-miR-6890-3p
- hsa-miR-4685-3p
- hsa-miR-4448
- hsa-miR-4768-5p
- hsa-miR-1470
- hsa-miR-6845-3p
- hsa-miR-4662a-3p
- hsa-miR-6772-3p
- hsa-miR-4659a-3p
- hsa-miR-664b-3p
- hsa-miR-6892-3p
- hsa-miR-6867-3p
- hsa-miR-7110-3p
- hsa-miR-3124-3p
- hsa-miR-627-3p
- hsa-miR-4755-5p
- hsa-miR-5696
- hsa-miR-5006-3p
- hsa-miR-6883-3p
- hsa-miR-181b-2-3p
- hsa-miR-4469
- hsa-miR-4659b-3p
- hsa-miR-4778-3p
- hsa-miR-6817-3p
- hsa-miR-6875-3p
- hsa-miR-4446-5p
- hsa-miR-130b-5p
- hsa-miR-1236-3p
- hsa-miR-181b-3p
- hsa-miR-4420
- hsa-miR-6515-3p
- hsa-miR-505-3p
- hsa-miR-579-3p
- hsa-miR-642a-5p
- hsa-miR-4287
- hsa-miR-4268
- hsa-miR-6809-3p
- hsa-miR-653-3p
- hsa-miR-2276-5p
- hsa-miR-6741-3p
- hsa-miR-6833-3p

microRNA set: SLC5A12
